Organism: Homo sapiens
Source: Probes & Drugs

Targets (10):
- GPR35 (G protein-coupled receptor 35): biochemical pActivity 6.21
- ADRB2 (adrenoceptor beta 2): biochemical pActivity 5.66
- KDM4E (lysine demethylase 4E): biochemical pActivity 4.5
- AMPC: biochemical pActivity 4.55
- HSD17B10 (hydroxysteroid 17-beta dehydrogenase 10): biochemical pActivity 4.7
- HTT (huntingtin): biochemical pActivity 4.45
- TSHR (thyroid stimulating hormone receptor): biochemical pActivity 5.85
- LMNA (lamin A/C): biochemical pActivity 4.95
- ALDH1A1 (aldehyde dehydrogenase 1 family member A1): biochemical pActivity 4.4
- HPGD (15-hydroxyprostaglandin dehydrogenase): biochemical pActivity 4.55

Compound: ML144
